GO0034450 ubiquitin ubiquitin ligase activity
Homo sapiens, miEAA, miRWalk GO mature

microRNAs (19):
- hsa-miR-423-3p
- hsa-miR-26b-5p
- hsa-miR-17-5p
- hsa-miR-335-5p
- hsa-let-7a-5p
- hsa-miR-31-5p
- hsa-miR-193b-3p
- hsa-miR-92a-3p
- hsa-miR-1-3p
- hsa-miR-15b-5p
- hsa-miR-21-5p
- hsa-miR-484
- hsa-miR-331-3p
- hsa-miR-93-5p
- hsa-miR-16-5p
- hsa-miR-122-5p
- hsa-miR-186-5p
- hsa-let-7b-5p
- hsa-miR-30a-5p
